Gene set: FAM49B
Species: Homo sapiens
Database: Harmonizome dataset Pathway Commons Protein-Protein Interactions
Description: family with sequence similarity 49, member B.  (NCBI Entrez Gene Database, 51571)
Link: http://www.ncbi.nlm.nih.gov/gene/51571
Set type: interacting protein
Association: protein-protein associations from low-throughput or high-throughput protein-protein interaction data
Measurement: association by data aggregation

Genes (358):
AARS1, ABCD1, ACLY, ACOT8, ACTG1, ACTG2, ACTN1, ACTN2, ACTN3, ACTN4, ADK, AFG3L2, AGPAT5, AHCY, AIMP1, ALAD, ALDH18A1, ALDH1L2, ALDH2, AP1B1, AP2B1, AP3B1, APEH, ARHGAP4, ARHGEF2,
ARHGEF7, ATAD1, ATAD3A, ATAD3C, ATG7, ATL3, ATP1A1, ATP1A2, ATP1A3, ATP1A4, ATP2A1, ATP2A2, ATP2A3, ATP2B1, ATP2B2, ATP2B3, ATP2B4, ATP4A, ATP5F1B, ATP6V1A, ATP6V1B2, ATP6V1H, ATXN10, BABAM2, BAG6,
BUB3, BZW2, CAMK2D, CAND1, CANX, CAP1, CAPN2, CAPZA1, CARD9, CARS1, CAT, CCT2, CCT3, CCT5, CCT6A, CCT7, CCT8, CDC37, CHI3L1, CKAP4, CLGN, CLTC, CNOT10, CNOT11, CNOT3,
COLGALT1, COPA, COPB1, COPB2, COPE, COPG1, COPG2, CORO7, CPSF6, CPT1A, CSDE1, CSE1L, CSTF3, CTPS1, CTPS2, CUL4A, CUL4B, CYFIP1, CYFIP2, CYRIA, DARS1, DCTN2, DDB1, DDOST, DHCR24,
DHCR7, DHX15, DHX9, DLST, DNAJA1, DNAJA2, DNAJC9, DNM1, DNM1L, DNM2, DNM3, DOCK8, DPYSL2, DYNC1I2, DYNC1LI2, EEF1D, EEF1G, EEF2, EFTUD2, EIF3B, EIF3D, EIF3F, EIF3H, EIF4A1, EIF4A2,
EIF4G1, EIF4G3, ELAVL1, ELMO2, ERGIC3, ERLIN1, ERLIN2, ESYT1, ESYT2, EXOC5, FAF2, FAR1, FASN, FDFT1, FKBP8, GALK1, GARS1, GART, GFPT1, GFPT2, GMPS, GNA12, GNA13, GNAI2, GNAI3,
GNAL, GNAO1, GNAS, GNAT3, GRK2, GRK3, HADHA, HADHB, HARS1, HAT1, HEATR3, HNRNPD, HNRNPH1, HNRNPM, HNRNPR, HSP90AA1, HSP90AA2P, HSP90AA4P, HSP90AB1, HSP90AB2P, HSP90AB4P, HSP90B1, HSPA9, HSPD1, IARS1,
IDH1, IDH2, IKBIP, IKBKB, IKBKE, IKBKG, ILKAP, IMMT, IMPDH2, IPO5, IPO7, IPO8, IPO9, ITGB2, KARS1, KCTD12, KHSRP, KIF5A, KIF5B, KIF5C, KLC1, KPNB1, KTN1, LANCL1, LARS1,
LCP1, LMAN2, LPCAT1, LPCAT2, LRPPRC, LRRC8C, M6PR, MAPK1, MAPK6, MARS1, MCM2, MCM4, MCM6, MOGS, MSH2, MTA2, MYH9, MYO1E, MYO1F, NCAPG, NCKAP1L, NCSTN, NDUFS1, NEK9, NIBAN1,
NOMO1, NONO, NRDC, NRF1, NSF, NUCLEOLIN, OGDH, OGDHL, OLA1, OPLAH, OTULINL, PABPC1, PABPC3, PABPC4, PAICS, PCBP1, PCBP2, PDCD6IP, PDHA1, PDHB, PDIA6, PFKL, PFKP, PHGDH, PLAA,
PLIN3, PLOD1, PLS1, PLS3, POLD1, PPA2, PPP1CA, PPP1CB, PPP1CC, PPP2CB, PPP2R2A, PPT1, PRKACA, PRKACB, PRKAG1, PRKCD, PRKDC, PRMT1, PRMT5, PRR4, PSMC3, PSMC4, PSMC5, PSMC6, PSMD1,
PSMD11, PSMD12, PSMD13, PSMD14, PSMD2, PSMD3, PSMD6, PSMD7, PTK2B, QARS, RARS1, RBBP4, RNH1, RNPEP, RPLP0, RPS6KA1, RPS6KA2, RPS6KA3, RRM1, SART3, SCAMP3, SCCPDH, SCFD2, SCYL1, SDHA,
SEC23B, SEC63, SERPINB8, SERPINH1, SF3A1, SFXN3, SH3BP1, SLC1A5, SLC25A12, SLC25A13, SLC25A24, SLC3A2, SLC7A5, SMARCB1, SQOR, SRPRA, STAT3, STXBP2, SUN2, SURF4, SYNCRIP, TARS1, TECR, TIMM50, TMPO,
TNPO1, TNPO2, TPP1, TRAP1, TRIM28, TRIP13, TUBAL3, TUBB1, TUBB3, TUBB4A, TUBB8, TUFM, UBA1, UBA7, UBC, UBE3C, UQCRC2, USP15, VARS1, VCP, VDAC2, VPS35, WASHC5, WDR77, XPO1,
XPO4, XPO7, XPOT, XRCC4, XRCC5, XRCC6, ZMPSTE24, ZWILCH
